Organism: Mus musculus
Source: miEAA, miRWalk GO mature

microRNAs (7):
- mmu-miR-124-3p
- mmu-miR-136-5p
- mmu-miR-324-3p
- mmu-miR-340-5p
- mmu-miR-362-5p
- mmu-miR-7b-5p
- mmu-miR-9-5p

microRNA set: GO0006672 ceramide metabolic process
